Gene set: MP_ABNORMAL_AMACRINE_CELL_NUMBER
Species: Mus musculus
Database: MSigDB 2026.2.Mm, Mammalian Phenotype Ontology
Description: anomaly in the number of one of the three types of interneurons found in the inner nuclear layer of the mature retina; they integrate, modulate, and interpose a temporal domain in the visual message presented to the retinal ganglion cells, with which they synapse in the inner plexiform layer
Exact source: MP:0008104

Members (16):
Agtpbp1 Atoh7 Barhl2 Bhlhe22 Cdkn1b Dscaml1 Epor Foxn4 Gdf11 Lamb2 Ntrk2 Pou4f2 Prdm13 Ptf1a Rorb Slc25a46
